Disease: autosomal dominant auditory neuropathy 1
Species: Homo sapiens
Database: Alliance of Genome Resources disease annotations
Description: An autosomal dominant nonsyndromic deafness characterized by preservation of outer hair cell function and abnormal or absent auditory brainstem responses that has material basis in heterozygous mutation in the DIAPH3 gene on chromosome 13q.
Identifier: DOID:0060690
Synonyms: auditory neuropathy, nonsyndromic dominant; AUNA1; DIAPH3-RELATED CONDITION; NSDAN
Parent terms: is a autosomal dominant nonsyndromic deafness; is a Auditory Neuropathy
Evidence codes: IAGP association of genotype and phenotype; IEA electronic annotation

Associated genes (3):
- DIAPH1 (diaphanous related formin 1): implicated via orthology, IEA based on dia (Dme)
- DIAPH2 (diaphanous related formin 2): implicated via orthology, IEA based on dia (Dme)
- DIAPH3 (diaphanous related formin 3): implicated, IAGP | implicated via orthology, IEA based on Diaph3 (Mmu), dia (Dme)
